Organism: Homo sapiens
Source: Harmonizome dataset Pathway Commons Protein-Protein Interactions
Set type: interacting protein
Association: protein-protein associations from low-throughput or high-throughput protein-protein interaction data
Measurement: association by data aggregation

Genes (7):
- APP (amyloid beta precursor protein)
- DISC1 (DISC1 scaffold protein)
- GOLGA3 (golgin A3)
- MYC (MYC proto-oncogene, bHLH transcription factor)
- NRF1 (nuclear respiratory factor 1)
- TAF1 (TATA-box binding protein associated factor 1)
- UBC (ubiquitin C)

Gene set: SRR
serine racemase.  (NCBI Entrez Gene Database, 63826)
Link: http://www.ncbi.nlm.nih.gov/gene/63826
